# short nasal bone

Organism: Mus musculus (genes given as human orthologs)
Source: Harmonizome dataset MPO Gene-Phenotype Associations
Set type: phenotype
Association: gene-phenotype associations from phenotyping studies of knockout mice
Measurement: association by various assays depending on phenotype

reduced length of either of two rectangular bone plates forming the bridge of the nose (Mammalian Phenotype Ontology, MP_0004471)

Genes (27):
DLX5 PHEX SCHIP1 MIR140 FGFR3 TGIF1 SH3PXD2B RAI1 NKD1 FGF9 BMP5 PRDM16 BMP4 PRKRA ROR2 BRD4 ANKRD11 PSIP1 COL2A1 ALKBH1 BAZ1B DNMT3B CHST11 HSPG2 RYK
TIPARP ARID5B

Link: http://www.informatics.jax.org/searches/Phat.cgi?id=MP:0004471
